# GOBP_INTRACILIARY_ANTEROGRADE_TRANSPORT

Organism: Homo sapiens
Source: MSigDB 2026.2.Hs, GO biological process

intraciliary anterograde transport

Members (23):
- IFT52 (intraflagellar transport 52)
- IFT27 (intraflagellar transport 27)
- IFT46 (intraflagellar transport 46)
- CILK1 (ciliogenesis associated kinase 1)
- IFT140 (intraflagellar transport 140)
- GPR45 (G protein-coupled receptor 45)
- IFT22 (intraflagellar transport 22)
- WDR35 (WD repeat domain 35)
- IFT25 (intraflagellar transport 25)
- IFT74 (intraflagellar transport 74)
- IFT88 (intraflagellar transport 88)
- IFT80 (intraflagellar transport 80)
- IFT122 (intraflagellar transport 122)
- IFT56 (intraflagellar transport 56)
- IFT81 (intraflagellar transport 81)
- IFT54 (intraflagellar transport 54)
- IFT20 (intraflagellar transport 20)
- IFT38 (intraflagellar transport 38)
- IFT57 (intraflagellar transport 57)
- IFT70B (intraflagellar transport 70B)
- WDR19 (WD repeat domain 19)
- TULP3 (TUB like protein 3)
- IFT172 (intraflagellar transport 172)

Exact source: GO:0035720
